Organism: Drosophila melanogaster
Source: FlyBase phenotype annotations (phenotypic class, or the anatomical structure affected)

Genes whose perturbation gives this phenotype (20):
- mbmC (mushroom body miniature C): mbmC<1> PMID:8790424
- gig (gigas): gig<109> (somatic clone) PMID:11487649
- Sema2b (Semaphorin 2b): Sema2b<f02042> PMID:23719164; Sema2b<f02042> (somatic clone) PMID:23719164
- ems (empty spiracles): ems<3> (somatic clone) PMID:19055770
- ph-p (polyhomeotic proximal): ph-p<602> (somatic clone) PMID:16495309
- drl (derailed): drl<R343> PMID:19369566
- mud (mushroom body defect): mud<1> PMID:8790424
- ssh (slingshot): ssh<1-63> (somatic clone) PMID:15572110; ssh<1-11> (somatic clone) PMID:15572110
- usp (ultraspiracle): usp<3> PMID:15659487
- dare (defective in the avoidance of repellents): dare<34> PMID:10498693; dare<4> PMID:10498693; dare<5> PMID:10498693
- Wnt5 (Wnt oncogene analog 5): Wnt5<D7> PMID:19369566
- futsch (futsch): futsch<olk1> PMID:15772149
- pdm3 (pou domain motif 3): pdm3<1> PMID:22190420
- babo (baboon): babo<4> PMID:15659487
- dock (dreadlocks): dock<04723> PMID:12588847; dock<04723> (cell non-autonomous, somatic clone) PMID:12588847
- Pen (Pendulin): Pen<mbmB> (female) PMID:31965871
- htl (heartless): htl<AB42> (P-stage, somatic clone) PMID:28674010
- Dscam1 (Down syndrome cell adhesion molecule 1): Dscam1<unspecified> (somatic clone) PMID:16474389; Dscam1<21> (somatic clone) PMID:12546818; Dscam1<33> (somatic clone) PMID:12546818; 5 more
- Drl-2 (Derailed 2): Drl-2<E124> PMID:19369566
- Pak (p21-activated kinase): Pak<16> (cell non-autonomous, somatic clone) PMID:12588847

Further genes annotated to more specific terms (30):
- acj6 (abnormal chemosensory jump 6)
- Atg1 (Autophagy-related 1)
- Bacc (Bacchus)
- CadN (Cadherin-N)
- CG8004 (uncharacterized protein)
- Chi (Chip)
- ct (cut)
- dati (datilografo)
- drpr (draper)
- fru (fruitless)
- GluClalpha (Glutamate-gated chloride channel subunit alpha)
- Ir64a (Ionotropic receptor 64a)
- Ir76b (Ionotropic receptor 76b)
- kug (kugelei)
- lwr (lesswright)
- lz (lozenge)
- mam (mastermind)
- milt (milton)
- msi (musashi)
- Nrg (Neuroglian)
- nub (nubbin)
- Pink1 (PTEN-induced putative kinase 1)
- PRL-1 (PRL-1 phosphatase)
- robo2 (roundabout 2)
- robo3 (roundabout 3)
- Sumo (Small ubiquitin like modifier)
- TkR99D (Tachykinin-like receptor at 99D)
- tup (tailup)
- velo (veloren)
- vvl (ventral veins lacking)

Phenotype: antennal lobe
Synaptic neuropil domain of the deutocerebrum that is the main target for innervation from the antennal nerve.
Identifier: FBbt:00003924
Parent terms: is a synaptic neuropil domain; part of deutocerebrum
Child terms with annotated genes: antennal lobe glomerulus (30); adult antennal lobe (36)
